microRNA set: ITM2BP1
Species: Homo sapiens
Database: miEAA, NPInter mature

microRNAs (10):
hsa-miR-31-5p, hsa-miR-424-5p, hsa-miR-15b-5p, hsa-miR-16-1-3p, hsa-miR-300, hsa-miR-195-3p, hsa-miR-497-3p, hsa-miR-495-3p, hsa-miR-503-3p, hsa-miR-381-3p
